glycogen metabolic process
Saccharomyces cerevisiae S288C, Gene Ontology annotations

The chemical reactions and pathways involving glycogen, a polydisperse, highly branched glucan composed of chains of D-glucose residues in alpha-(1->4) glycosidic linkage, joined together by alpha-(1->6) glycosidic linkages.

Identifier: GO:0005977
Synonyms: glycogen metabolism
Parent terms: is a energy reserve metabolic process; is a glucan metabolic process
Child terms with annotated genes: glycogen biosynthetic process (11); glycogen catabolic process (13)
Aspect: biological process
Evidence codes: IBA biological aspect of ancestor; IEA electronic annotation; IMP mutant phenotype; IPI physical interaction

Genes annotated directly (9):
- AAP1 (arginine/alanine aminopeptidase): involved in, IMP PMID:8100228
- GAC1 (protein phosphatase regulator GAC1): involved in, IPI with GLC7 PMID:8289829
- GIP2 (Gip2p): involved in, IMP PMID:11973298
- GPH1 (glycogen phosphorylase): involved in, IEA
- PPG1 (putative serine/threonine-protein kinase PPG1): involved in, IMP PMID:7678255
- SHP1 (protein phosphatase regulator SHP1): involved in, IMP PMID:7891699
- UGP1 (UTP glucose-1-phosphate uridylyltransferase): involved in, IBA
- YHL012W (UTP--glucose-1-phosphate uridylyltransferase): involved in, IBA
- YPI1 (type 1 protein phosphatase-activating protein YPI1): involved in, IMP PMID:14506263

Further genes annotated to more specific terms (18):
ATG12 ATG18 ATG2 ATG21 ATG3 ATG45 GDB1 GLC3 GLC8 GLG1 GLG2 GSY1 GSY2 HSV2 PGM1 PGM2 SGA1 SNX4
